microRNA set: LAMC2
Species: Homo sapiens
Database: miEAA, miRTarBase mature

microRNAs (8):
hsa-miR-29b-3p hsa-miR-29c-3p hsa-miR-199b-5p hsa-miR-7-5p hsa-miR-148b-3p hsa-miR-622 hsa-miR-146a-5p hsa-miR-29a-3p
